Gene list: Negative regulation of NOTCH4 signaling
Species: Homo sapiens
Database: Harmonizome dataset Reactome Pathways 2024
Link: https://reactome.org/PathwayBrowser/#/R-HSA-9604323
Set type: pathway
Association: protein-pathway associations from curated pathways
Measurement: association by literature curation

Genes (44):
- ADRM1 (ADRM1 26S proteasome ubiquitin receptor)
- AKT1 (AKT serine/threonine kinase 1)
- CUL1 (cullin 1)
- FBXW7 (F-box and WD repeat domain containing 7)
- NOTCH4 (notch receptor 4)
- PSMA1 (proteasome 20S subunit alpha 1)
- PSMA2 (proteasome 20S subunit alpha 2)
- PSMA3 (proteasome 20S subunit alpha 3)
- PSMA4 (proteasome 20S subunit alpha 4)
- PSMA5 (proteasome 20S subunit alpha 5)
- PSMA6 (proteasome 20S subunit alpha 6)
- PSMA7 (proteasome 20S subunit alpha 7)
- PSMB1 (proteasome 20S subunit beta 1)
- PSMB2 (proteasome 20S subunit beta 2)
- PSMB3 (proteasome 20S subunit beta 3)
- PSMB4 (proteasome 20S subunit beta 4)
- PSMB5 (proteasome 20S subunit beta 5)
- PSMB6 (proteasome 20S subunit beta 6)
- PSMB7 (proteasome 20S subunit beta 7)
- PSMC1 (proteasome 26S subunit, ATPase 1)
- PSMC2 (proteasome 26S subunit, ATPase 2)
- PSMC3 (proteasome 26S subunit, ATPase 3)
- PSMC4 (proteasome 26S subunit, ATPase 4)
- PSMC5 (proteasome 26S subunit, ATPase 5)
- PSMC6 (proteasome 26S subunit, ATPase 6)
- PSMD1 (proteasome 26S subunit, non-ATPase 1)
- PSMD11 (proteasome 26S subunit, non-ATPase 11)
- PSMD12 (proteasome 26S subunit, non-ATPase 12)
- PSMD13 (proteasome 26S subunit, non-ATPase 13)
- PSMD14 (proteasome 26S subunit, non-ATPase 14)
- PSMD2 (proteasome 26S subunit ubiquitin receptor, non-ATPase 2)
- PSMD3 (proteasome 26S subunit, non-ATPase 3)
- PSMD6 (proteasome 26S subunit, non-ATPase 6)
- PSMD7 (proteasome 26S subunit, non-ATPase 7)
- PSMD8 (proteasome 26S subunit, non-ATPase 8)
- RBX1 (ring-box 1)
- RPS27A (ribosomal protein S27a)
- SEM1 (SEM1 26S proteasome subunit)
- SKP1 (S-phase kinase associated protein 1)
- TACC3 (transforming acidic coiled-coil containing protein 3)
- UBA52 (ubiquitin A-52 residue ribosomal protein fusion product 1)
- UBB (ubiquitin B)
- UBC (ubiquitin C)
- YWHAZ (tyrosine 3-monooxygenase/tryptophan 5-monooxygenase activation protein zeta)
